Organism: Danio rerio
Source: Gene Ontology annotations
Aspect: molecular function
Evidence codes: IEA electronic annotation; ISS sequence or structural similarity

Genes annotated directly (1):
- coq6 (coenzyme Q6 monooxygenase): enables, IEA; ISS

GO term: 4-hydroxy-3-all-trans-polyprenylbenzoate oxygenase activity
Catalysis of the reaction: 4-hydroxy-3-all-trans-polyprenylbenzoate + 2 H+ + O2 + 2 reduced [2Fe-2S]-[ferredoxin] = 3,4-dihydroxy-5-all-trans-polyprenylbenzoate + H2O + 2 oxidized [2Fe-2S]-[ferredoxin].
Identifier: GO:0106364
Parent terms: is a oxidoreductase activity, acting on paired donors, with incorporation or reduction of molecular oxygen, reduced iron-sulfur protein as one donor, and incorporation of one atom of oxygen
